# protein histidine kinase binding

Organism: Arabidopsis thaliana
Source: Gene Ontology annotations
Aspect: molecular function
Evidence codes: IBA biological aspect of ancestor; IEA electronic annotation; IPI physical interaction

Binding to a protein histidine kinase.

Genes annotated directly (25):
- AHP1 (histidine-containing phosphotransmitter 1): enables, IPI with ETR1 PMID:10930573; IPI with WOL PMID:16965536; IPI with HK3 PMID:16965536; IPI with HK2 PMID:16965536; 2 more
- AHP2: enables, IPI with CKI1 PMID:10930573; IPI with ETR1 PMID:10930573; IPI with HK1 PMID:10930573; IPI with HK3 PMID:16965536; 5 more
- AHP3 (histidine-containing phosphotransmitter 3): enables, IPI with CKI1 PMID:10930573; IPI with ETR1 PMID:10930573; IPI with WOL PMID:16965536; IPI with HK3 PMID:16965536; 4 more
- AHP4 (HPT phosphotransmitter 4): enables, IEA; IBA
- AHP5 (histidine-containing phosphotransfer factor 5): enables, IPI with WOL PMID:16965536; IPI with HK3 PMID:16965536; IPI with HK2 PMID:16965536; IEA; 1 more
- AT1G26270 (Phosphatidylinositol 3- and 4-kinase family protein): enables, IPI with HK2 PMID:18642946
- AT1G69840 (SPFH/Band 7/PHB domain-containing membrane-associated protein family): enables, IPI with HK2 PMID:18642946
- AT4G04402 (two-component phosphorelay mediator): enables, IEA; IBA
- AT4G12060 (Double Clp-N motif protein): enables, IPI with HK2 PMID:18642946; IBA
- AT4G15630 (Uncharacterized protein family (UPF0497)): enables, IPI with WOL PMID:18642946
- AT5G11490 (adaptin family protein): enables, IPI with HK2 PMID:18642946
- AT5G19710 (histidine containing phosphotransfer protein): enables, IBA; IEA
- AT5G43560 (TRAF-like superfamily protein): enables, IPI with HK3 PMID:18642946
- ATAF2 (NAC (No Apical Meristem) domain transcriptional regulator superfamily protein): enables, IPI with HK2 PMID:18642946
- DL1 (dynamin-like protein): enables, IPI with HK2 PMID:18642946
- FAC1 (AMP deaminase, putative / myoadenylate deaminase): enables, IPI with WOL PMID:18642946
- HIR1 (SPFH/Band 7/PHB domain-containing membrane-associated protein family): enables, IPI with HK2 PMID:18642946
- HK2 (histidine kinase 2): enables, IPI with HK3 PMID:16965536; IEA
- HK3 (histidine kinase 3): enables, IPI with WOL PMID:16965536; IPI with HK2 PMID:16965536; IEA
- HP6 (histidine phosphotransfer protein 6): enables, IEA; IBA
- PI-4KBETA1 (phosphatidylinositol 4-OH kinase beta1): enables, IPI with HK2 PMID:18642946
- Pnsl5 (cyclophilin 20-2): enables, IPI with HK2 PMID:18642946
- SESA3 (seed storage albumin 3): enables, IPI with HK2 PMID:18642946
- WNK5 (with no lysine (K) kinase 5): enables, IPI with WOL PMID:18642946
- WOL (CHASE domain containing histidine kinase protein): enables, IPI with HK3 PMID:16965536; IEA

Identifier: GO:0043424
Synonyms: histidine kinase binding; histidine-protein kinase binding; protein-histidine kinase binding
Parent terms: is a protein kinase binding
